Organism: Saccharomyces cerevisiae S288C
Source: Gene Ontology annotations
Aspect: molecular function
Evidence codes: IBA biological aspect of ancestor; IDA direct assay; IEA electronic annotation; IMP mutant phenotype; IPI physical interaction; NAS non-traceable author statement

Genes annotated directly (13):
- IXR1 (DNA-binding transcription repressor IXR1): enables, IDA PMID:8634251
- LCD1 (Lcd1p): enables, IDA PMID:11983176
- MAG1 (DNA-3-methyladenine glycosylase II): enables, IDA PMID:18472311
- PSO2 (DNA cross-link repair protein PSO2): enables, IMP PMID:7035927; IBA
- RAD1 (ssDNA endodeoxyribonuclease RAD1): enables, IBA
- RAD14 (DNA repair protein RAD14): enables, IDA (part of DNA damage response) PMID:23925126; IDA PMID:8516285; IEA; IBA
- RAD23 (Rad23p): enables, IDA PMID:9813069; IDA PMID:9837874; IEA
- RAD3 (TFIIH/NER complex ATP-dependent 5'-3' DNA helicase subunit RAD3): enables, IDA PMID:8132553; IBA
- RAD4 (Rad4p): enables, IDA PMID:9813069; IDA PMID:9837874; IEA
- RAD7 (UV-damaged DNA-binding protein RAD7): contributes to, IDA PMID:9497356
- RFA1 (replication factor A subunit protein RFA1): enables, IBA
- SMC5 (DNA repair ATPase SMC5): enables, IDA PMID:16793545
- SMC6 (DNA repair protein SMC6): enables, IDA PMID:16793545; IBA

Genes annotated directly: enables, IEA (8):
OGG1, RAD10, RAD17, RAD30, RAD34, REV1, YKU70, YKU80

Complexes and other annotated entities (5):
- Rad17-Mec3-Ddc1 checkpoint clamp complex: enables, IDA PMID:12604797
- Nucleotide excision repair factor 2 complex: enables, IPI PMID:17882165
- Ku70:Ku80 complex: enables, NAS PMID:10367891
- CUL8-MMS1-MMS22-ESC4 E3 ubiquitin ligase complex: enables, NAS PMID:17978089
- Nucleotide-excision repair factor 1 complex: enables, IPI PMID:8621533

Further genes annotated to more specific terms (2):
- HNT3 (DNA 5'-adenosine monophosphate hydrolase)
- YMR114C (putative peptide hydrolase)

GO term: damaged DNA binding
Binding to damaged DNA.
Identifier: GO:0003684
Parent terms: is a DNA binding
Child terms with annotated genes: alkylated DNA binding (1); DNA-(abasic site) binding (1); single-strand break-containing DNA binding (2)
